Relations of Homo sapiens BCAS3 in curated interaction databases, through Pathway Commons

BCAS3 interacts with APEX1 (BioGRID) [PMID 28986522]; ATM (IntAct/BioGRID) [PMID 25640309]; BAG4 (IntAct/BioGRID) [PMID 25640309]; BAG5 (BioGRID) [PMID 34240781]; C22orf15 (BioGRID) [PMID 33961781]; CAPZB (BioGRID) [PMID 35271311]; CCND1 (IntAct/BioGRID) [PMID 25640309]; CCNF (BioGRID) [PMID 36114006]; CD14 (IntAct/BioGRID) [PMID 26496610]; CDC23 (IntAct/BioGRID) [PMID 25416956]; CELA2B (BioGRID) [PMID 33961781]; CEP128 (IntAct/BioGRID) [PMID 26638075]; CTBP1 (IntAct/BioGRID) [PMID 25416956]; CTBP2 (IntAct/BioGRID) [PMID 25416956]; CUL4A (BioGRID) [PMID 34240781]; DDB1 (BioGRID) [PMID 34240781]; DNAJA2 (BioGRID) [PMID 33961781]; DOCK5 (IntAct/BioGRID) [PMID 28514442, 33961781]; DSP (BioGRID) [PMID 34240781]; EHMT2 (IntAct) [PMID 26028330]; ESR1 (BioGRID) [PMID 17505058]; FBF1 (IntAct/BioGRID) [PMID 26638075]; FBXW7 (IntAct/BioGRID) [PMID 25640309]; FGFR4 (IntAct/BioGRID) [PMID 35384245]; GATA3 (IntAct) [PMID 26028330].
BCAS3 interacts with H3C1 (BioGRID) [PMID 17505058]; H3C10 (BioGRID) [PMID 17505058]; H3C11 (BioGRID) [PMID 17505058]; H3C12 (BioGRID) [PMID 17505058]; H3C2 (BioGRID) [PMID 17505058]; H3C3 (BioGRID) [PMID 17505058]; H3C4 (BioGRID) [PMID 17505058]; H3C6 (BioGRID) [PMID 17505058]; H3C7 (BioGRID) [PMID 17505058]; H3C8 (BioGRID) [PMID 17505058]; HDAC1 (IntAct/BioGRID) [PMID 26496610]; HNRNPL (BioGRID) [PMID 28611215]; HSPA4 (BioGRID) [PMID 34240781]; IFITM1 (BioGRID) [PMID 34709727]; IL17RA (IntAct/BioGRID) [PMID 28514442]; IRF3 (IntAct/BioGRID) [PMID 25609649]; KAT2B (BioGRID) [PMID 17505058]; KHSRP (BioGRID) [PMID 34240781]; KIF11 (BioGRID) [PMID 34240781]; KRAS (IntAct/BioGRID) [PMID 25640309]; MAGEE1 (IntAct/BioGRID) [PMID 28514442, 33961781]; MMP26 (BioGRID) [PMID 33961781]; MTA3 (IntAct) [PMID 26028330]; MTDH (BioGRID) [PMID 22199357]; NPHP1 (IntAct/BioGRID) [PMID 26638075].
BCAS3 interacts with OFD1 (IntAct/BioGRID) [PMID 26638075]; PALB2 (IntAct/BioGRID) [PMID 25640309]; PELP1 (BioGRID) [PMID 17505058]; PHAF1 (IntAct/BioGRID) [PMID 25416956, 26186194, 28514442, 31515488, 33499712, 33961781]; PHB1 (IntAct/BioGRID) [PMID 25640309]; PLEKHF2 (IntAct/BioGRID) [PMID 32296183]; PLEKHG7 (BioGRID) [PMID 33961781]; POLR3H (BioGRID) [PMID 33961781]; PPM1M (BioGRID) [PMID 33961781]; PRKN (BioGRID) [PMID 35256949]; PTPN1 (IntAct/BioGRID) [PMID 25640309]; RAB2B (IntAct/BioGRID) [PMID 28514442]; RBX1 (BioGRID) [PMID 34240781]; SCLT1 (IntAct/BioGRID) [PMID 26638075]; SMAD4 (IntAct/BioGRID) [PMID 25640309]; STAU1 (BioGRID) [PMID 36232890]; STK11 (IntAct/BioGRID) [PMID 25640309]; TGFB1 (IntAct/BioGRID) [PMID 25640309]; TJP2 (BioGRID) [PMID 34079125]; TOP3B (BioGRID) [PMID 35748872]; TP53 (BioGRID) [PMID 34240781]; TSG101 (IntAct/BioGRID) [PMID 25640309]; VIM (IntAct/BioGRID) [PMID 22300583, 34240781]; VIRMA (BioGRID) [PMID 29507755]; VPS33A (BioGRID) [PMID 29778605].
BCAS3 interacts with VWA5A (IntAct/BioGRID) [PMID 28514442, 33961781]; WIPI1 (BioGRID) [PMID 33499712]; WIPI2 (IntAct/BioGRID) [PMID 26186194, 28514442, 30340022, 33961781]; XPO1 (BioGRID) [PMID 26673895]; XRCC3 (IntAct/BioGRID) [PMID 25640309]; YWHAG (IntAct/BioGRID) [PMID 36931259]; YWHAH (IntAct/BioGRID) [PMID 36931259]; ZDHHC17 (IntAct/BioGRID) [PMID 24705354].